Organism: Caenorhabditis elegans
Source: Alliance of Genome Resources disease annotations
Evidence codes: IEA electronic annotation

Associated genes (1):
- rps-19 (Small ribosomal subunit protein eS19): implicated via orthology, IEA based on RPS19 (Hsa)

Disease: Diamond-Blackfan anemia 1
A Diamond-Blackfan anemia that has material basis in heterozygous mutation in the RPS19 gene on chromosome 19q13.2.
Identifier: DOID:0111895
Synonyms: DBA1; RPS19-related Diamond-Blackfan anemia
Parent terms: is a autosomal dominant disease; is a Diamond-Blackfan anemia
